Therapeutic Target Database, clinical trial target

Drugs by highest clinical status
Phase 2: NPC-1C


Target: Neoplasm antigen (NA)
